spores sensitive to heat
Schizosaccharomyces pombe, PomBase single-locus phenotype annotations

A cell phenotype in which spores germinate to a lower extent than wild type following exposure to heat.

Identifier: FYPO:0005130
Parent terms: is a abnormal cell phenotype

Genes whose perturbation gives this phenotype (3):
- mok14 (spore wall alpha-1,4-glucan synthase, meiotic Mok14): mok14delta (deletion, cell growth assay) PMID:16420355
- mok13 (cell wall alpha-1,3-glucan synthase Mok13): mok13delta (deletion, cell growth assay) PMID:16420355
- isp3 (protein isp3): isp3delta (deletion, cell growth assay) PMID:24623719
